Organism: Homo sapiens
Source: Harmonizome

## PMC2901795__F1
Left: the EGFR pathway; Right: inhibition of the EGFR pathway by the EGFR monoclonal antibodies (Pathway Figure Optical Character Recognition, )
Genes: EGF, EGFR, KRAS, TGFA

## PMC3022184__F2
A proposed mechanism of TGFA/EGFR/ras-MAPK activation loop in HNSCC (Pathway Figure Optical Character Recognition, )
Genes: CBL, EGFR, TGFA

## PMC3133259__F1
The CoA biosynthetic pathway (Pathway Figure Optical Character Recognition, )
Genes: PPAT, PPCDC, PPCS

## PMC2831839__F9
A proposed mechanism of MNTX synergistic effects with temsirolimus on inhibition of VEGF-induced angiogenic events (Pathway Figure Optical Character Recognition, )
Genes: MTOR, PDK1, PI3, RICTOR, SRC

## PMC3070842__F1
Lessons on transcriptional control from the serum response network (Pathway Figure Optical Character Recognition, )
Genes: EGR1, FOS, HMGN1, IFNG, NUP50, SRF

## PMC2689231__F6
Purine biosynthetic pathway, showing protein abundance changes for the P (Pathway Figure Optical Character Recognition, )
Genes: ADK, PURA, PURB

## PMC2453072__F3
The relationship between dNTP pool levels and mutagenesis in an Escherichia coli NDP kinase mutant (Pathway Figure Optical Character Recognition, )
Genes: DCD, DUT, UNG

## PMC3078022__F1
Tumor heterogeneity and strategies to overcome kinase inhibitor resistance in cancer: Lessons from melanoma (Pathway Figure Optical Character Recognition, )
Genes: ARAF, BRAF, BRAP

## PMC2967651__F1
A model for interplay between alloimmunity and autoreactivity in graft rejection (Pathway Figure Optical Character Recognition, )
Genes: APCS, IFNG, IL2, TH

## PMC2837985__F9
Proposed model for the regulatory mechanisms of the Ras and cAMP signaling pathways in stress response and antifungal drug susceptibility in C (Pathway Figure Optical Character Recognition, )
Genes: CDC42, ERG28, GSC2, MND1, MSH6, PKP1

## PMC2667705__F7
Regulation of hepatic HNF4A expression by insulin: involvement of SREBPs and proposed liver impairments (Pathway Figure Optical Character Recognition, )
Genes: ATIC, FAS, HMGCR, LDLR

## PMC1952634__F4
Evolving biology and treatment of prostate cancer (Pathway Figure Optical Character Recognition, )
Genes: AR, GRB2, PTEN, SHBG

## PMC2998162__F2
Schematics of the Hippo pathway in flies and mice (Pathway Figure Optical Character Recognition, )
Genes: APP, KERA, LAT, SCRIB

## PMC3213081__F1
The P2X7 Receptor in Infectious Diseases (Pathway Figure Optical Character Recognition, )
Genes: ARG1, CEBPB, NLRP3

## PMC2635020__F1
CATHEPSIN D - MANY FUNCTIONS OF ONE ASPARTIC PROTEASE (Pathway Figure Optical Character Recognition, )
Genes: BAX, BID, NFKB2

## PMC1288546__F1
Human SHH-PTCH-GLI pathway (left) and its links to human diseases (right) (Pathway Figure Optical Character Recognition, )
Genes: GLI1, GLI2, GLI3

## PMC2442833__F1
Metabolic network of oryza sativa L (Pathway Figure Optical Character Recognition, )
Genes: CIT, GIP, MAL, TYR

## PMC2831232__F2
NKT cells in immune-mediated pregnancy loss (Pathway Figure Optical Character Recognition, )
Genes: APC, CD1D, CD40, TLR4, TLR9, TNF

## PMC2754156__F3
LPS signal transduction via the MyD88-dependent pathway (Pathway Figure Optical Character Recognition, )
Genes: CD14, IRAK4, LBP, MYD88, TIRAP, TRAF6

## PMC2515336__F2
Representation of the two NFKB signaling pathways (Pathway Figure Optical Character Recognition, )
Genes: CD40, LTB, RELA, RELB

## PMC2133163__F6
Anchorage-dependent cell growth (Pathway Figure Optical Character Recognition, )
Genes: CRK, FOS, JUN

## PMC2810509__F2
BIOLOGY OF VASCULAR MALFORMATIONS OF THE BRAIN (Pathway Figure Optical Character Recognition, )
Genes: CCM2, CDH5, ITGB1

## PMC3112285__F2
Pathway Crosstalk (Pathway Figure Optical Character Recognition, )
Genes: GRB2, PDK1, PTEN, RHEB, TSC1, TSC2

## PMC3118418__F1
Which FGF ligands are involved in lens induction? (Pathway Figure Optical Character Recognition, )
Genes: BMP4, BMP7, FOXE3, OTX2, PROX1, SIX3

## PMC2442829__F2
Targeting the PI3K/Akt/mTOR pathway: effective combinations and clinical considerations (Pathway Figure Optical Character Recognition, )
Genes: EGFR, MDM2, MET, MTOR

## PMC2785127__F5
Putative targets of common changes in gene expression with single and repeated IMO stress (Pathway Figure Optical Character Recognition, )
Genes: FOS, PARG, TH

## PMC305600__F7
An EGF receptor/Ral-GTPase signaling cascade regulates c-Src activity and substrate specificity (Pathway Figure Optical Character Recognition, )
Genes: EGFR, SHE, SRC, STAT3

## PMC2151969__F4
Genes up-regulated and down-regulated by FGF-2 in IGF-I signaling pathway (Pathway Figure Optical Character Recognition, )
Genes: ALK, ICE1, IGF1, IGF1R

## PMC1579207__F3
Cadmium-induced regulation of SCFMet30 (Pathway Figure Optical Character Recognition, )
Genes: CD2, CDC34, SKP1

## PMC3040966__F4
Working model for the role of WRN in the signaling pathways involved in pancreatic cancer cells (Pathway Figure Optical Character Recognition, )
Genes: EGF, EGFR, KRAS


Collection: PFOCR Pathway Figure Associations 2023
